Structure: ABplpaaaa
Species: Caenorhabditis elegans
Database: WormBase anatomy annotations
Description: embryonic cell
Identifier: WBbt:0006099
Parent terms: is a embryonic cell

Genes expressed here (6):
- hcp-3 (Histone H3-like centromeric protein hcp-3): uncertain, WBPaper00005281
- egl-18 (Putative transcription factor egl-18): WBPaper00004833
- hlh-2 (Helix-loop-helix protein hlh-2): WBPaper00002826
- elt-6 (Transcription factor elt-6): WBPaper00040986; WBPaper00004833
- pes-1 (Forkhead box protein pes-1): WBPaper00001926
- ten-1 (EGF-like domain-containing protein;Teneurin-1;Tox-GHH domain-containing protein): WBPaper00025239

Genes expressed here: WBPaper00040986 (25):
attf-4 C50F7.5 cdc-5L ceh-21 ceh-36 ceh-41 cep-1 cnd-1 dhhc-10 die-1 dpl-1 egl-27 egl-5 F21D5.9 fkh-4 hmg-1.2 lin-26 madf-10 myrf-2 pha-4 R144.3 saeg-2 sma-9 sup-37 swsn-7
